# regulation of cellular biosynthetic process (GO:0031326)

Organism: Danio rerio
Source: FishEnrichr library GO Biological Process 2018
Set type: genes annotated to a Gene Ontology biological process

Genes (9):
apc hmx4 kctd10 kctd15a kdm1a lef1 rcor1 sirt5 tle3a
